# Yeats4 (YEATS domain containing 4)

Organism: Mus musculus
Source: ChIP-Atlas target genes
Method: ChIP-seq peaks within 5 kb of the transcription start site, averaged over public experiments; at most 1,000 genes are listed

Genes ranked by mean peak score (368):
Tcstv3 Il31ra Sspn Kpna1 Brox Aida Abhd6 Cldn34d Dchs2 Or6c213 Asmt Vmn2r4 Tmem125 Rgl1 Arpc5 Clcn4 Wwox Sfi1 Rgs20 Aadacl2fm1 Erdr1x Vmn1r2 Ifna13 Tlk2 Tmem115
Crebzf Wfdc13 H4c8 H3c8 H2ac10 Copz1 Ppp2r5a Lypd11 Gm10406 Oasl1 Cbr3 Ube2q2 Duxf4 Gm1979 Zfp978 Taar7a Taar6 Rps29 Cntrl Speer4a3 Vmn2r102 Cpt1a Gm3739 Esr1 Pde6d
Cops7b Gm3636 Gm3500 Gm51573 Fam228a Haus1 Atp5f1a Smim17 Smarca5 Shroom4 Clec2e Zfp988 Npas4 Dux Rrs1 Adhfe1 Iqsec3 Scrt1 Itln1 Hsd3b5 H3c6 H2-T7 Adgrf2 St6galnac1 Zfp268
Ap1g1 Gm3752 Hmgxb4 Cdv3 Unc80 Eya1 Slc2a9 Insm2 Micu3 Znrf1 Pcmtd1 Gm7827 Glra1 Khdc4 Plekhg1 Peli1 Nemf Fbxo22 Uhmk1 Pik3c3 H60b Gm2237 Xkr7 Opn3 Chml
Plscr4 Zfp180 Mob4 Adam23 Zdhhc2 Rnf6 Nkap Potefam3b Gm19428 Fbxw4 Dlc1 Potefam3e Inpp5f Gm7762 Stk17b Rab23 H2bc12 H2ac12 Gm3005 Nckap1 H3c7 H2bc9 Lmx1a Ccdc57 Dcaf10
Ttc14 Tcte3 Tas1r3 Stk3 Slc25a46 Selenot Runx1t1 Phlpp1 H3c3 H2bc3 Dynlt2a2 Ermardl1 Dynlt2a3 Gm29317 Gm28459 Gm28093 Gm21918 Gm21908 Gm21843 Gm21810 Gm21805 Gm21753 Gm21751 Gm21745 Gm21724
Cep135 Ccar1 Armc8 5730455P16Rik Gtf3c3 H4c2 H3c2 H3c13 H2bc18 H2ac4 Dennd1b Scart1 Tfap2a Hormad1 Gm3488 Ermardl2 Gm3558 Ino80d Eif5 Ebf1 Eif4enif1 Cpe Agpat5 Zfp984 Qsox2
Nudt4 Gm21680 Elf2 Arfgef1 Zdbf2 Ppil3 Nif3l1 Neto2 Enah Zfyve9 Sec62 Scoc Qser1 Phkb Nfyc Mff Kpna4 Itfg1 H4c4 H2bc6 H2bc4 H2ac6 Cd44 Camk2d Abhd17b
1110059E24Rik Ssbp2 Smarce1 Rev1 Anapc10 Abce1 Rundc3b Mcm6 H4c9 H2bc11 H2ac11 Dpy19l4 Champ1 Lrp6 Hjurp H4c1 H3c1 H1f1 Celf6 A730008H23Rik Rnf2 Rbm45 Dcaf5 Cenpu H3c10
H2bc13 H2ac13 Zc3hav1l Vmn1r238 H3c11 H2bc22 H2ac22 H1f5 Chpt1 Crls1 Zfp451 Thap1 Rnf149 Gm3411 Cpsf1 Spata31e2 Wdfy3 Plekhm3 Nrf1 Mgat4a Coq10b A830018L16Rik Utp15 St6gal2 Spats2l
Slc35f3 Rpe Maml1 Lamc1 Ggact Cnih1 Ankra2 Tm2d2 Psmd3 Pank1 Adam9 Xpr1 Tut4 Sgk3 Lactb2 Galnt3 Dnajc6 Cdc73 Susd1 Plpbp Pih1d2 Nkapd1 Hoxb2 Btbd8 Alkbh3
Uxs1 Rc3h1 Cd55 Adss Tbc1d30 Syt14 Hsf5 Etnk1 Barhl1 Zfp772 Rims1 Dmrt3 Snrpb Nipsnap2 Potefam3a Csf2ra Cd244a Bzw1 Saraf Gm3696 Dek Zbtb44 Tmem245 Dffb Ctcf
Cep104 Vwa8 Tbx18 Ppp2r2a Pibf1 Lypla1 Jmjd1c Hps3 Dis3 Cdk11b Aftph 1700066M21Rik Ctnnd2 Tyw5 Naf1 Maip1 Hsph1 Galnt7 Adam32 Znrf2 Snx9 Gls Nab1 Dars1 Cacna2d3
Bmpr1a Ampd3 Sumo1 Pard3 Lonrf2 Lin9 H3c4 H2bc8 H2bc7 H2ac8 H2ac7 Eif4e2 Lpgat1 Edem3 Dnaja2 Zranb1 Sycp1 Sdhaf2 Rtn4 Mtbp Mrpl13 Hand2 Cpsf7 Raph1 Ptp4a1
Hoxd11 Cacnb2 Wrn Purg Cacna1d Kcna3 Akap19 Usp37 Slco3a1 Sgms2 Cnot9 Terf2 Kansl1l Zdhhc17 Septin7 Ppip5k2 Gin1 Pld5
